intracellular cysteine homeostasis
Arabidopsis thaliana, Gene Ontology annotations

A homeostatic process involved in the maintenance of a steady state level of L-cysteine within a cell.

Identifier: GO:0080145
Synonyms: cellular cysteine homeostasis; cysteine homeostasis
Parent terms: is a intracellular amino acid homeostasis
Aspect: biological process
Evidence codes: IDA direct assay; IMP mutant phenotype

Genes annotated directly (1):
- DES1 (L-cysteine desulfhydrase 1): acts upstream of or within, IMP PMID:19955263 | involved in, IDA PMID:19955263
